Compound: PD148559
Species: Homo sapiens
Database: Probes & Drugs

Targets (20):
- KDM4E (lysine demethylase 4E): biochemical pActivity 5.75
- KMT2A (lysine methyltransferase 2A): biochemical pActivity 4.5
- PKM (pyruvate kinase M1/2): biochemical pActivity 4.95
- ALDH1A1 (aldehyde dehydrogenase 1 family member A1): biochemical pActivity 4.4
- RAB9A (RAB9A, member RAS oncogene family): biochemical pActivity 5.5
- FFP: biochemical pActivity 4.7
- GAA (alpha glucosidase): biochemical pActivity 4.85
- SMN1 (survival of motor neuron 1, telomeric): biochemical pActivity 5.5
- L3MBTL1 (L3MBTL histone methyl-lysine binding protein 1): biochemical pActivity 4.75
- RORC (RAR related orphan receptor C): biochemical pActivity 5.12
- TP53 (tumor protein p53): biochemical pActivity 5.1
- FBXO3 (F-box protein 3): biochemical pActivity 4.7
- MEN1 (menin 1): biochemical pActivity 4.5
- NPC1 (NPC intracellular cholesterol transporter 1): biochemical pActivity 5.55
- MAPT (microtubule associated protein tau): biochemical pActivity 5.38
- NPSR1 (neuropeptide S receptor 1): biochemical pActivity 4.9
- ALOX15 (arachidonate 15-lipoxygenase): biochemical pActivity 4.7
- PHKA2 (phosphorylase kinase regulatory subunit alpha 2): biochemical pActivity 5.25
- THRB (thyroid hormone receptor beta): biochemical pActivity 4.42
- MAPK1 (mitogen-activated protein kinase 1): biochemical pActivity 4.9
